# LINC00959

Organism: Homo sapiens
Source: miEAA, NPInter mature

microRNAs (8):
- hsa-miR-204-3p
- hsa-miR-129-5p
- hsa-miR-211-3p
- hsa-miR-381-3p
- hsa-miR-670-5p
- hsa-miR-188-3p
- hsa-miR-1249-3p
- hsa-miR-300
